CHRM3-AS1
Homo sapiens, Enrichr library lncHUB lncRNA Co-Expression

Set type: genes whose expression correlates most with the named gene across public RNA-seq samples
Resource: https://amp.pharm.mssm.edu/lnchub/

Genes (100):
PAGE3, SLC16A4, SLC47A1, CUBN, SLC3A1, EHHADH, AGMAT, CRYL1, ABCC6, FMO1, AIFM1, CPPED1, SMIM2, SLC37A4, ABHD14A-ACY1, XPNPEP2, CLCN5, HMGCL, HNF1A, ACY1, SLC7A9, ACSM2A, ENPEP, SLC28A1, UGT1A10,
AQP9, ACAD11, CLYBL, MIOX, UGT1A4, RBP5, SHMT1, UGT1A3, C12orf43, ALDH4A1, TMEM37, SLC25A42, RGSL1, FMO4, CMBL, UGT1A1, BBOX1, CYP3A4, NAT8, HSD11B1, NOX4, SLC5A12, HIBADH, CRYZ, PRODH2,
RHOBTB1, ACSM2B, SLC16A12, BPHL, PAGE1, TTC38, UGT3A1, ACMSD, ARSL, TINAG, PDZK1, SLC30A10, TNP1, AGXT2, NR1H4, UGT2B7, AADAC, UGT1A8, SLC6A13, CLTRN, NQO2, SLC13A3, FAHD1, SLC22A2, CGREF1,
UGT1A6, MTARC2, BKGD, PDZK1IP1, PAGE2B, GLYAT, AK4, SLC25A30, UGT1A5, CYP4A11, GATM, SMIM9, KHK, REC114, UGT1A9, UGT1A7, SLC22A11, PBLD, DMGDH, SLC17A1, ACAA2, MSRA, HOGA1, BHMT2, ALDH1L1
